Organism: Homo sapiens
Source: miEAA, GO Annotations indirect mature

microRNAs (32):
hsa-miR-588, hsa-miR-7-5p, hsa-miR-6758-5p, hsa-miR-335-5p, hsa-miR-1204, hsa-miR-298, hsa-miR-2115-3p, hsa-miR-132-5p, hsa-miR-7160-5p, hsa-miR-4252, hsa-miR-4478, hsa-miR-6832-5p, hsa-miR-5197-3p, hsa-miR-6873-5p, hsa-miR-151a-5p, hsa-miR-361-5p, hsa-miR-196a-5p, hsa-miR-151b, hsa-miR-4679, hsa-miR-146a-5p, hsa-miR-6511a-5p, hsa-miR-1910-3p, hsa-miR-3929, hsa-miR-9500, hsa-miR-6780a-5p,
hsa-miR-4701-5p, hsa-miR-6856-5p, hsa-miR-4649-3p, hsa-miR-665, hsa-miR-6884-5p, hsa-miR-485-5p, hsa-miR-1827

microRNA set: modulation of process of another organism (GO:0035821)
